Organism: Homo sapiens
Source: Alliance of Genome Resources disease annotations
Evidence codes: IEA electronic annotation

Associated genes (2):
- KLRC4-KLRK1 (KLRC4-KLRK1 readthrough): implicated via orthology, IEA based on Klrk1 (Rno)
- KLRK1 (killer cell lectin like receptor K1): implicated via orthology, IEA based on Klrk1 (Rno)

Further genes annotated to more specific terms (4):
CREB1 MFHAS1 MTAP PPARGC1A

Disease: histiocytoma
A neoplasm containing HISTIOCYTES. Important forms include BENIGN FIBROUS HISTIOCYTOMA; and MALIGNANT FIBROUS HISTIOCYTOMA.
Identifier: DOID:4231
Synonyms: histiocytomas
Parent terms: is a connective tissue benign neoplasm; is a Fibrous Tissue Neoplasms
Child terms with annotated genes: malignant fibrous histiocytoma (2); fibrous histiocytoma (2)
